Organism: Gallus gallus
Source: Gene Ontology annotations
Aspect: biological process
Evidence codes: IBA biological aspect of ancestor; IDA direct assay; IEA electronic annotation; IMP mutant phenotype

Genes annotated directly (1):
- SEMA3A (semaphorin 3A): involved in, IDA (occurs in glutamatergic synapse; occurs in cerebral cortex) PMID:16540575; IMP (occurs in glutamatergic synapse; occurs in cerebral cortex) PMID:16540575

Genes annotated directly: involved in, IBA (7):
SPARC, CAMK1, NEDD4L, SPARCL1, CTTNBP2, LOC121107687, NEDD4

Genes annotated directly: involved in, IEA (5):
CDH8, GPR158, SLITRK4, PTPRO, LOC121106448

Further genes annotated to more specific terms (133):
ABHD17A ABHD17B ABHD17C ABL1 ADAM10 ADGRB3 AGO2 AGRN APP ARHGAP22 ARHGAP33 ARHGAP44 C1QL1 C1QL2 CACNA2D3 CAPRIN2 CASKIN1 CBLN1 CCDC141 CDC42 CDH2 CLSTN1 CLSTN3 CNTNAP1 CPEB3
CRTAC1 CTNNA2 CTNNB1 CUX2 CYFIP1 CYFIP2 DAB1 DAB2IP DACT1 DBN1 DCX DGKB DISC1 DLG5 DLGAP4 DVL1 EFNA5 EGLN1 EIF4G1 EPHA4 EPHA7 EPHB1 EPHB2 EPHB3 FAM107A
FGF22 FYN FZD1 GHRL GNA13 GPC4 GRID1 GRID2 HSPA8 IGSF11 IL1RAP IL1RAPL2 ITGB1 KCNK13 KIF5B LHFPL4 LIN7C LOC107049953 LOC107054133 LRFN2 LRFN5 LRP4 LRRK2 LRRTM3 LSAMP
LZTS1 LZTS3 MAP1B MDGA1 MUSK MYCBP2 NECTIN3 NEFL NEURL1 NEUROD2 NGEF NRP2 NTM NTN1 OGT OPCML PAFAH1B1 PDXP PDZD11 PLPPR4 PLXNC1 PPFIA2 PPP1R19B PRICKLE1 PSEN1
PTK2B PTPN13 PTPRS RAB17 RAC1 RAP2A RAPGEF2 RELN RPS6KA5 S1PR2 SARM1 SDC2 SEMA4D SEMA7A SETD5 SIPA1L1 SLITRK1 SLITRK5 SLITRK6 SNX27 SRCIN1 SRGAP1 SRGAP2 SRGAP3 SRPX2
TANC1 UBE3B VANGL2 VHL VPS35 VSTM5 YWHAZ ZDHHC17

GO term: regulation of synapse organization
Any process that modulates the physical form of a synapse, the junction between a neuron and a target (neuron, muscle, or secretory cell).
Identifier: GO:0050807
Synonyms: regulation of synapse organisation; regulation of synapse structure
Parent terms: is a regulation of cellular component organization; part of regulation of synapse structure or activity
Regulates: regulates synapse organization
Child terms with annotated genes: regulation of synapse structural plasticity (2); regulation of synapse assembly (75); regulation of synapse maturation (17); regulation of presynapse organization (16); regulation of postsynapse organization (58); regulation of synaptic membrane adhesion (1); regulation of presynaptic membrane organization (1); regulation of neuromuscular junction development (5); regulation of modification of synaptic structure (8); regulation of synapse pruning (8); negative regulation of synapse organization (4)
